Disease: Ehlers-Danlos syndrome cardiac valvular type
Species: Danio rerio
Database: Alliance of Genome Resources disease annotations
Description: An Ehlers-Danlos syndrome that is characterized by severe problems with heart valves and that has material basis in homozygous or compound heterozygous mutation in the COL1A2 gene on chromosome 7q21.
Identifier: DOID:0080730
Synonyms: cardiac valvular form of autosomal recessive Ehlers-Danlos syndrome; cardiac valvular form of Ehlers-Danlos syndrome; EDSCV; Ehlers-Danlos Syndrome, Arthrochalasis Type; Ehlers-Danlos syndrome, cardiac valvular form; Ehlers-Danlos syndrome, cardiac valvular form, autosomal recessive
Parent terms: is a autosomal recessive disease; is a Ehlers-Danlos syndrome
Evidence codes: IEA electronic annotation

Associated genes (1):
- col1a2 (collagen, type I, alpha 2): implicated via orthology, IEA based on COL1A2 (Hsa)
